Disease: Spondyloepimetaphyseal Dysplasia, Isidor-Toutain Type
Species: Rattus norvegicus
Database: Rat Genome Database disease ontology annotations
Identifier: DOID:9006652
Synonyms: RPL13-related condition; SEMDIST
Parent terms: is a spondyloepimetaphyseal dysplasia
Evidence codes: ISO sequence orthology

Genes annotated directly (1):
- Rpl13 (ribosomal protein L13): ISO from OMIM; ISO from ClinVar PMID:23956136
